Relations of Homo sapiens GRIA4 in MSigDB transcription factor motif sets, through Pathway Commons

GRIA4 has its expression controlled by ATF3; E2F1; E2F4; ESR1; ESRRA; RB1; TFDP1; TFDP2.